# anemia

Organism: Mus musculus
Source: Alliance of Genome Resources disease annotations
Evidence codes: IEA electronic annotation

A hematopoietic system disease that is characterized by a decrease in the normal number of red blood cells.

Associated genes (65):
- Ace (angiotensin I converting enzyme): implicated via orthology, IEA based on ACE (Hsa)
- Alad (aminolevulinate, delta-, dehydratase): implicated via orthology, IEA based on Alad (Rno)
- Alas2 (aminolevulinic acid synthase 2, erythroid): marker via orthology, IEA based on Alas2 (Rno)
- Ank1 (ankyrin 1, erythroid): implicated via orthology, IEA based on ANK1 (Hsa)
- Apc (APC, WNT signaling pathway regulator): implicated via orthology, IEA based on Apc (Rno)
- Birc5 (baculoviral IAP repeat-containing 5): marker via orthology, IEA based on BIRC5 (Hsa)
- Bmp6 (bone morphogenetic protein 6): marker via orthology, IEA based on Bmp6 (Rno)
- C3 (complement component 3): marker via orthology, IEA based on C3 (Hsa)
- Cfb (complement factor B): marker via orthology, IEA based on CFB (Hsa)
- Ephx1 (epoxide hydrolase 1, microsomal): implicated via orthology, IEA based on EPHX1 (Hsa)
- Epo (erythropoietin): marker via orthology, IEA based on EPO (Hsa)
- Epor (erythropoietin receptor): implicated via orthology, IEA based on EPOR (Hsa)
- Ercc1 (excision repair cross-complementing rodent repair deficiency, complementation group 1): implicated via orthology, IEA based on ERCC1 (Hsa)
- Fcgr4 (Fc receptor, IgG, low affinity IV): implicated via orthology, IEA based on FCGR3A (Hsa) | marker via orthology, IEA based on FCGR3A (Hsa)
- Flt3l (FMS-like tyrosine kinase 3 ligand): marker via orthology, IEA based on FLT3LG (Hsa)
- G6pd2 (glucose-6-phosphate dehydrogenase 2): implicated via orthology, IEA based on G6PD (Hsa)
- G6pdx (glucose-6-phosphate dehydrogenase X-linked): implicated via orthology, IEA based on G6PD (Hsa)
- Gdf15 (growth differentiation factor 15): marker via orthology, IEA based on GDF15 (Hsa)
- Gh (growth hormone): implicated via orthology, IEA based on GH1 (Hsa)
- Gpx1 (glutathione peroxidase 1): implicated via orthology, IEA based on GPX1 (Hsa), Gpx1 (Rno)
- Gstm1 (glutathione S-transferase, mu 1): implicated via orthology, IEA based on GSTM1 (Hsa)
- Gstm2 (glutathione S-transferase, mu 2): implicated via orthology, IEA based on GSTM1 (Hsa)
- Gstm3 (glutathione S-transferase, mu 3): implicated via orthology, IEA based on GSTM1 (Hsa)
- Gstm6 (glutathione S-transferase, mu 6): implicated via orthology, IEA based on GSTM1 (Hsa)
- Gstt1 (glutathione S-transferase, theta 1): implicated via orthology, IEA based on GSTT1 (Hsa) | marker via orthology, IEA based on GSTT1 (Hsa)
- Hamp (hepcidin antimicrobial peptide): marker via orthology, IEA based on HAMP (Hsa), Hamp (Rno) | implicated via orthology, IEA based on Hamp (Rno)
- Hamp2 (hepcidin antimicrobial peptide 2): marker via orthology, IEA based on HAMP (Hsa), Hamp (Rno) | implicated via orthology, IEA based on Hamp (Rno)
- Hbb-b1 (hemoglobin, beta adult major chain): marker via orthology, IEA based on Hbb-b1 (Rno)
- Hbb-b2 (hemoglobin, beta adult minor chain): marker via orthology, IEA based on Hbb-b1 (Rno)
- Hbb-bs (hemoglobin, beta adult s chain): marker via orthology, IEA based on Hbb-b1 (Rno)
- Hbb-bt (hemoglobin, beta adult t chain): marker via orthology, IEA based on Hbb-b1 (Rno)
- Hfe (homeostatic iron regulator): implicated via orthology, IEA based on HFE (Hsa)
- Hk1 (hexokinase 1): implicated via orthology, IEA based on HK1 (Hsa)
- Ifnl2 (interferon lambda 2): implicated via orthology, IEA based on IFNL3 (Hsa)
- Ifnl3 (interferon lambda 3): implicated via orthology, IEA based on IFNL3 (Hsa)
- Il10 (interleukin 10): marker via orthology, IEA based on IL10 (Hsa)
- Il1b (interleukin 1 beta): marker via orthology, IEA based on IL1B (Hsa)
- Ireb2 (iron responsive element binding protein 2): implicated via orthology, IEA based on Ireb2 (Rno)
- Itpa (inosine triphosphatase (nucleoside triphosphate pyrophosphatase)): implicated via orthology, IEA based on ITPA (Hsa)
- Mpig6b (megakaryocyte and platelet inhibitory receptor G6b): implicated via orthology, IEA based on MPIG6B (Hsa)
- Mthfr (methylenetetrahydrofolate reductase): implicated via orthology, IEA based on MTHFR (Hsa)
- Pkhd1 (polycystic kidney and hepatic disease 1): implicated via orthology, IEA based on Pkhd1 (Rno)
- Pon1 (paraoxonase 1): implicated via orthology, IEA based on PON1 (Hsa) | marker via orthology, IEA based on PON1 (Hsa)
- Rbsn (rabenosyn, RAB effector): implicated via orthology, IEA based on RBSN (Hsa)
- Rps14 (ribosomal protein S14): implicated via orthology, IEA based on rps14 (Dre)
- Slc11a2 (solute carrier family 11 (proton-coupled divalent metal ion transporters), member 2): implicated via orthology, IEA based on SLC11A2 (Hsa)
- Slc4a1 (solute carrier family 4 (anion exchanger), member 1): implicated via orthology, IEA based on BOR1 (Sce); IEA based on SLC4A1 (Hsa)
- Slc4a10 (solute carrier family 4, sodium bicarbonate cotransporter-like, member 10): implicated via orthology, IEA based on BOR1 (Sce)
- Slc4a11 (solute carrier family 4, sodium bicarbonate transporter-like, member 11): implicated via orthology, IEA based on BOR1 (Sce)
- Slc4a2 (solute carrier family 4 (anion exchanger), member 2): implicated via orthology, IEA based on BOR1 (Sce)
- Slc4a3 (solute carrier family 4 (anion exchanger), member 3): implicated via orthology, IEA based on BOR1 (Sce)
- Slc4a4 (solute carrier family 4 (anion exchanger), member 4): implicated via orthology, IEA based on BOR1 (Sce)
- Slc4a5 (solute carrier family 4, sodium bicarbonate cotransporter, member 5): implicated via orthology, IEA based on BOR1 (Sce)
- Slc4a7 (solute carrier family 4, sodium bicarbonate cotransporter, member 7): implicated via orthology, IEA based on BOR1 (Sce)
- Slc4a8 (solute carrier family 4 (anion exchanger), member 8): implicated via orthology, IEA based on BOR1 (Sce)
- Slc4a9 (solute carrier family 4, sodium bicarbonate cotransporter, member 9): implicated via orthology, IEA based on BOR1 (Sce)
- Tcn2 (transcobalamin 2): marker via orthology, IEA based on TCN2 (Hsa)
- Tert (telomerase reverse transcriptase): marker via orthology, IEA based on TERT (Hsa)
- Tet2 (tet methylcytosine dioxygenase 2): marker via orthology, IEA based on TET2 (Hsa)
- Tlr9 (toll-like receptor 9): implicated via orthology, IEA based on TLR9 (Hsa)
- Tnf (tumor necrosis factor): marker via orthology, IEA based on TNF (Hsa)
- Tnfrsf1a (tumor necrosis factor receptor superfamily, member 1a): marker via orthology, IEA based on TNFRSF1A (Hsa)
- Trf (transferrin): marker via orthology, IEA based on Tf (Rno) | implicated via orthology, IEA based on TF (Hsa)
- Vcam1 (vascular cell adhesion molecule 1): marker via orthology, IEA based on VCAM1 (Hsa)
- Ybx1 (Y box protein 1): marker via orthology, IEA based on YBX1 (Hsa)

Further genes annotated to more specific terms (224):
Ube2t, Usp1, Kif23, Cyp2c39, Nos3, Pgf, Kcnn4, Hba-a2, Col1a1, Lpin2, Heatr3, Tslp, Il1rn, Slx1b, Fanci, Rps20, Crp, Sbds, Gsr, Cdan1, Fancd2, Rpl27, Slc11a1, Glrx5, C1qa,
Fn1, Rad51, Fancc, Mx2, Rhag, Rpsa, Cdin1, Ahcy, Rps29, Slc25a38, Rhd, Cttn, Anapc2, Hmbs, Rpl18, Piezo2, Ins2, Rps10, Ccl2, Atp7a, Rpl8, Sftpa1, Brip1, Fance, Mtrr,
Vegfa, Ahcyl, Dhfr, Slx4, Thpo, Rpl35, Hbb, Ctla4, Ephb4, A2m, Pla2g7, Rps19, Mthfd1, Slc19a3, Tgfb1, Fancg, Hbb-bh2, Cyp2c37, F3, Bcl11a, Dkc1, Cd59b, Abcb7, Hscb, Ins1,
Pecam1, Apob, Atp11c, Cd86, H2-Ab1, Gfi1b, Cyp2c50, Adamts13, Cyp2c38, Brca2, Nudt15, Hba-a1, Plat, Slc46a1, Hbb-bh1, Mdfic, Tbxas1, Calr, F2, Rps17, Fanca, Hc, Fancb, Kit, Rpl35a,
Rps27rt, Add2, Hbs1l, Rr320, Atrx, Flvcr1, Fancm, Cyb5r1, Cd36, Ifng, Slc40a1, Pgk1, Hspa9, Cfi, Ackr1, C1galt1c1, Hba, H2-Eb1, Rpl5, Rfwd3, Tsr2, Rpl11, Epb42, Mb, Fcgr3,
Cfh, Alb, Rps15a, Cfhr1, Epb41, Gss, Mbl2, Piga, Hmox1, Fan1, Ak1, Ppp1r15a, Rps27, Pus1, Rps26, Cfhr2, Gp1ba, Il6, Faap100, Diaph3, Cd46, Cyb5a, Ren2, Slc19a1, Cyp2c29,
Amn, App, Sec23b, Rps7, Nbn, Ercc4, Cd59a, Rad51c, Racgap1, Dhx58, Rpl26, Abo, Rigi, Igf1, Gata2, Tmprss6, Man2a1, Dnase2a, Brca1, Hbb-bh0, Rasa3, Pigt, Ren1, Prf1, Fas,
Cyb5r3, Cxcr4, Fcgr2b, Pklr, Nt5c3, Igfbp3, Spta1, Rpl15, Rps28, Apoe, H2-Aa, Cblif, Xrcc2, Kat5, Il1a, Sptb, Rps24, Trnt1, Hp, Ammecr1, Itga2, Yars2, Cd40lg, Lbr, Nppb,
Mad2l2, Fancl, Ifih1, Dnm2, Gch1, Fancf, Cst3, AI182371, Palb2, Hbb-y, Sec23a, Thbd, Gpi1, H2-Eb2, Tfrc, Slc19a2, Lars2, Tpi1, Gata1, Gclc, Klf1, Cfhr4, Il1rl1, Piezo1

Identifier: DOID:2355
Synonyms: anaemia; anemias
Parent terms: is a hematopoietic system disease
Child terms with annotated genes: autosomal dominant tubulointerstitial kidney disease 4 (2); X-linked dyserythropoietic anemia (1); neonatal anemia (1); microcytic anemia (82); hypochromic anemia (26); pancytopenia (5); folic acid deficiency anemia (5); macrocytic anemia (13); normocytic anemia (233); pyridoxine deficiency anemia (2); Refractory Anemia (12)
